GO term: protein localization to lysosome
Species: Dictyostelium discoideum
Database: Gene Ontology annotations
Description: A process in which a protein is transported to, or maintained in, a location within a lysosome.
Identifier: GO:0061462
Parent terms: is a protein localization to vacuole
Aspect: biological process
Evidence codes: IMP mutant phenotype; ISS sequence or structural similarity

Genes annotated directly (4):
- DDB_G0291948 (hypothetical protein): involved in, ISS
- DDB_G0283355 (hypothetical protein): involved in, IMP (has input DDB_G0292878; has input DDB_G0288569) PMID:23369714
- phg1a (TM9 protein A): acts upstream of or within, IMP PMID:23301051
- DDB_G0283567 (hypothetical protein): involved in, ISS
